Organism: Rattus norvegicus
Source: Gene Ontology annotations
Aspect: biological process
Evidence codes: ISO sequence orthology; ISS sequence or structural similarity

Genes annotated directly (1):
- Aldh7a1 (aldehyde dehydrogenase 7 family, member A1): involved in, ISS; ISO

GO term: negative regulation of endosome to plasma membrane protein transport
Any process that stops, prevents or reduces the frequency, rate or extent of endosome to plasma membrane protein transport.
Identifier: GO:1905750
Synonyms: down regulation of endosome to plasma membrane protein transport; down-regulation of endosome to plasma membrane protein transport; downregulation of endosome to plasma membrane protein transport
Parent terms: is a negative regulation of intracellular protein transport; is a negative regulation of protein localization to plasma membrane; is a regulation of endosome to plasma membrane protein transport; is a negative regulation of endocytic recycling
Regulates: negatively regulates endosome to plasma membrane protein transport
